Undifferentiated interfollicular epidermis basal cell, Interfollicular epidermis
Mus musculus, CellMarker 2.0

Papers: Troy/Tnfrsf19 marks epidermal cells that govern interfollicular epidermal renewal and cornification. Stem cell reports 2021 (PMID 34358453)
Tissue: Interfollicular epidermis
Condition: normal

Marker genes (3):
- Ly6a (lymphocyte antigen 6 family member A): experiment (PMID 34358453)
- Krt14 (keratin 14): experiment (PMID 34358453)
- Krt5 (keratin 5): experiment (PMID 34358453)
